Organism: Homo sapiens
Source: Orphanet rare diseases and associated genes

Associated genes (1):
- TP63 (tumor protein p63): disease-causing germline mutation(s), PMID:17041931

Disease: ADULT syndrome
A rare ectodermal dysplasia syndrome characterized by ectrodactyly, syndactyly, mammary hypoplasia, and excessive freckling as well as other typical ectodermal defects such as hypodontia, lacrimal duct anomalies, hypotrichosis, and onychodysplasia.
Identifier: ORPHA:978
Parent terms: is a Syndrome with limb reduction defects; is a Ectrodactyly with and without other manifestations; is a EEC syndrome and related disorders; is a Malformation syndrome with odontal and/or periodontal component; is a Genetic syndrome with limb reduction defects; is a Genetic malformation syndrome with odontal and/or periodontal component
